Bamforth-Lazarus syndrome ORPHA:1226
Homo sapiens, Enrichr library Orphanet Augmented 2021

Set type: genes associated with a disease
Resource: http://www.orphadata.org/

Genes (101):
ADGRF4, ADH7, AHNAK2, AJUBA, ALDH3A1, ALX1, ANXA8, ANXA8L1, BNC1, CALML3, CAV2, CCNO, CLCA2, CLDN1, COL7A1, CPA4, CYP24A1, DMKN, DMRTA2, DSC3, DSP, DUOXA1, EGFR, EPHA2, EYA4,
FGFBP1, FOXC1, FOXE1, FOXF2, FOXL2, FOXN1, FOXQ1, GJB3, GJB5, GPR87, GPRC5A, HNRNPA1P33, HOXD11, HS3ST6, IFNE, IFNWP19, IL20RB, KLF5, KRT13, KRT14, KRT15, KRT16, KRT16P3, KRT17, KRT4,
KRT6A, KRT6C, KRT7, KRT78, KRT80, LAMA3, LAMC2, LGALS7, LGALS7B, LRRC8E, LY6D, LY6K, MCIDAS, MET, NTF4, NXN, PADI1, PADI3, PAX9, PERP, PITX1, PRSS12, PTHLH, RAET1G, RAET1L,
RASSF9, RHOV, RIPK4, S100A2, SACK1B, SCEL, SERPINB13, SERPINB3, SERPINB4, SERPINB7, SFN, SH2D4A, SIX1, SIX2, SLC4A11, SNX18P7, SPRR1A, SPRR1B, SPRR2A, SPRR3, TFAP2A, TRIM16, TRIM29, TWIST2, UCN2,
WNT7B
